GATA6 (GATA binding protein 6)
Homo sapiens, TransmiR v3, ChIP-seq

Level 1: binding at a predicted promoter (143):
hsa-mir-10395, hsa-mir-10400, hsa-mir-10523, hsa-mir-11401, hsa-mir-1200, hsa-mir-1203, hsa-mir-12115, hsa-mir-12128, hsa-mir-12135, hsa-mir-12136, hsa-mir-1224, hsa-mir-1227, hsa-mir-1237, hsa-mir-1260b, hsa-mir-1263, hsa-mir-1267, hsa-mir-1271, hsa-mir-1279, hsa-mir-1301, hsa-mir-1305, hsa-mir-130a, hsa-mir-132, hsa-mir-144, hsa-mir-1469, hsa-mir-146a,
hsa-mir-147b, hsa-mir-181a-1, hsa-mir-181b-1, hsa-mir-1913, hsa-mir-193a, hsa-mir-212, hsa-mir-26b, hsa-mir-2909, hsa-mir-30a, hsa-mir-3132, hsa-mir-3142, hsa-mir-3145, hsa-mir-3191, hsa-mir-32, hsa-mir-3202-1, hsa-mir-326, hsa-mir-335, hsa-mir-3605, hsa-mir-361, hsa-mir-3615, hsa-mir-3620, hsa-mir-3650, hsa-mir-3652, hsa-mir-3680-2, hsa-mir-3688-1,
hsa-mir-3688-2, hsa-mir-371a, hsa-mir-372, hsa-mir-373, hsa-mir-3925, hsa-mir-3927, hsa-mir-3976, hsa-mir-4258, hsa-mir-4260, hsa-mir-4269, hsa-mir-4302, hsa-mir-4312, hsa-mir-4329, hsa-mir-4418, hsa-mir-4435-1, hsa-mir-4436b-1, hsa-mir-4438, hsa-mir-4472-2, hsa-mir-4477a, hsa-mir-4487, hsa-mir-4505, hsa-mir-451a, hsa-mir-4522, hsa-mir-4632, hsa-mir-4638,
hsa-mir-4644, hsa-mir-4648, hsa-mir-4668, hsa-mir-4672, hsa-mir-4678, hsa-mir-4683, hsa-mir-4690, hsa-mir-4716, hsa-mir-4726, hsa-mir-4732, hsa-mir-4734, hsa-mir-4750, hsa-mir-4796, hsa-mir-4802, hsa-mir-5011, hsa-mir-5187, hsa-mir-548s, hsa-mir-548z, hsa-mir-551a, hsa-mir-568, hsa-mir-5698, hsa-mir-5699, hsa-mir-5706, hsa-mir-5708, hsa-mir-582,
hsa-mir-603, hsa-mir-606, hsa-mir-6077, hsa-mir-612, hsa-mir-6124, hsa-mir-613, hsa-mir-615, hsa-mir-629, hsa-mir-639, hsa-mir-642b, hsa-mir-6510, hsa-mir-6513, hsa-mir-6529, hsa-mir-663a, hsa-mir-664b, hsa-mir-6724-3, hsa-mir-6728, hsa-mir-6740, hsa-mir-6751, hsa-mir-6759, hsa-mir-6772, hsa-mir-6773, hsa-mir-6774, hsa-mir-6776, hsa-mir-6789,
hsa-mir-6797, hsa-mir-6799, hsa-mir-6801, hsa-mir-6816, hsa-mir-6827, hsa-mir-6829, hsa-mir-6842, hsa-mir-6863, hsa-mir-7107, hsa-mir-7109, hsa-mir-760, hsa-mir-7846, hsa-mir-7973-2, hsa-mir-8059, hsa-mir-8075, hsa-mir-9-1, hsa-mir-9898, hsa-mir-9986

Level 2: binding at a promoter supported by high-throughput data (67):
- hsa-mir-1236
- hsa-mir-1238
- hsa-mir-1248
- hsa-mir-1287
- hsa-mir-1293
- hsa-mir-1307
- hsa-mir-1343
- hsa-mir-194-1
- hsa-mir-215
- hsa-mir-302a
- hsa-mir-302b
- hsa-mir-302c
- hsa-mir-302d
- hsa-mir-3119-2
- hsa-mir-3122
- hsa-mir-3128
- hsa-mir-3144
- hsa-mir-3146
- hsa-mir-3160-1
- hsa-mir-3607
- hsa-mir-3646
- hsa-mir-3651
- hsa-mir-3662
- hsa-mir-367
- hsa-mir-3684
- hsa-mir-4295
- hsa-mir-4448
- hsa-mir-4451
- hsa-mir-4459
- hsa-mir-4485
- hsa-mir-4511
- hsa-mir-4706
- hsa-mir-4720
- hsa-mir-4728
- hsa-mir-4741
- hsa-mir-5001
- hsa-mir-5006
- hsa-mir-5009
- hsa-mir-5089
- hsa-mir-5091
- hsa-mir-5094
- hsa-mir-548d-1
- hsa-mir-548o-2
- hsa-mir-5588
- hsa-mir-569
- hsa-mir-5692b
- hsa-mir-581
- hsa-mir-584
- hsa-mir-625
- hsa-mir-630
- hsa-mir-632
- hsa-mir-643
- hsa-mir-6741
- hsa-mir-6743
- hsa-mir-6802
- hsa-mir-6803
- hsa-mir-6804
- hsa-mir-6812
- hsa-mir-6825
- hsa-mir-6839
- hsa-mir-6844
- hsa-mir-6850
- hsa-mir-6877
- hsa-mir-6878
- hsa-mir-7851
- hsa-mir-7976
- hsa-mir-935
